# autosomal recessive intellectual developmental disorder 6

Organism: Xenopus tropicalis
Source: Alliance of Genome Resources disease annotations
Evidence codes: IEA electronic annotation

An autosomal recessive intellectual developmental disorder that has material basis in homozygous mutation in the ionotropic glutamate receptor-6 gene (GRIK2) on chromosome 6q16.

Associated genes (1):
- grik2 (glutamate receptor, ionotropic, kainate 2): implicated via orthology, IEA based on GRIK2 (Hsa)

Identifier: DOID:0081182
Synonyms: INTELLECTUAL DISABILITY, AUTOSOMAL RECESSIVE 6; Mental Retardation, Autosomal Recessive 6; MRT6
Parent terms: is a autosomal recessive intellectual developmental disorder
